microRNA set: glomerular filtration (GO:0003094)
Species: Homo sapiens
Database: miEAA, GO Annotations indirect mature

microRNAs (160):
hsa-miR-762 hsa-miR-142-5p hsa-miR-6511a-5p hsa-miR-670-3p hsa-miR-4802-5p hsa-miR-9-5p hsa-miR-185-3p hsa-miR-579-3p hsa-miR-504-3p hsa-miR-6799-5p hsa-miR-5580-3p hsa-miR-4649-3p hsa-miR-339-5p hsa-miR-744-3p hsa-miR-6894-3p hsa-miR-5697 hsa-miR-192-5p hsa-miR-99b-3p hsa-let-7b-5p hsa-miR-765 hsa-miR-203b-3p hsa-miR-4505 hsa-miR-3685 hsa-miR-7158-3p hsa-miR-5585-3p
hsa-miR-6499-3p hsa-miR-526b-5p hsa-miR-6785-5p hsa-miR-1910-3p hsa-miR-6776-5p hsa-miR-4439 hsa-miR-30b-3p hsa-miR-4684-5p hsa-miR-106b-5p hsa-miR-155-5p hsa-miR-329-3p hsa-miR-1470 hsa-miR-8082 hsa-miR-1827 hsa-miR-4421 hsa-miR-4728-5p hsa-miR-125b-5p hsa-miR-181b-5p hsa-miR-575 hsa-miR-4640-3p hsa-miR-6756-3p hsa-miR-6778-3p hsa-miR-125a-5p hsa-miR-155-3p hsa-miR-619-5p
hsa-miR-562 hsa-miR-143-5p hsa-miR-4508 hsa-miR-3652 hsa-miR-6779-5p hsa-miR-340-5p hsa-miR-1238-3p hsa-miR-891a-3p hsa-miR-3127-3p hsa-miR-5589-5p hsa-miR-150-5p hsa-miR-4498 hsa-miR-4765 hsa-miR-4275 hsa-miR-4739 hsa-miR-6081 hsa-miR-190a-3p hsa-miR-1245a hsa-miR-4492 hsa-miR-181d-5p hsa-miR-6746-5p hsa-miR-6858-3p hsa-miR-593-3p hsa-miR-7106-5p hsa-miR-219b-3p
hsa-miR-564 hsa-miR-6814-5p hsa-miR-3667-3p hsa-miR-3147 hsa-miR-1247-3p hsa-miR-605-5p hsa-miR-4667-3p hsa-miR-410-3p hsa-miR-191-3p hsa-miR-16-5p hsa-miR-642a-5p hsa-miR-615-3p hsa-miR-8079 hsa-miR-7977 hsa-miR-5001-5p hsa-miR-215-5p hsa-miR-5011-5p hsa-miR-149-3p hsa-miR-6781-5p hsa-miR-4423-5p hsa-miR-1225-3p hsa-miR-30e-5p hsa-miR-516a-3p hsa-miR-4319 hsa-miR-6895-3p
hsa-miR-1273h-5p hsa-miR-6741-5p hsa-miR-4284 hsa-miR-10b-5p hsa-miR-4635 hsa-miR-1236-5p hsa-miR-93-5p hsa-miR-335-3p hsa-miR-4425 hsa-miR-4534 hsa-miR-664b-3p hsa-miR-10a-5p hsa-miR-6780a-5p hsa-miR-5699-3p hsa-miR-5693 hsa-miR-193b-3p hsa-miR-362-3p hsa-miR-124-3p hsa-miR-6779-3p hsa-miR-6784-5p hsa-miR-573 hsa-miR-1277-5p hsa-miR-5007-3p hsa-miR-6514-3p hsa-miR-7976
hsa-miR-5698 hsa-miR-218-5p hsa-miR-377-3p hsa-miR-4294 hsa-miR-122-5p hsa-miR-1-3p hsa-miR-181a-5p hsa-miR-761 hsa-miR-943 hsa-miR-3159 hsa-miR-5787 hsa-miR-8485 hsa-miR-4676-5p hsa-miR-6877-5p hsa-miR-6883-5p hsa-miR-24-3p hsa-miR-335-5p hsa-miR-298 hsa-miR-4430 hsa-miR-4653-3p hsa-miR-4262 hsa-miR-1233-3p hsa-miR-6818-3p hsa-miR-181c-5p hsa-miR-30b-5p
hsa-miR-6732-3p hsa-miR-3689b-3p hsa-miR-455-3p hsa-miR-3136-5p hsa-miR-3135b hsa-miR-3689a-3p hsa-miR-3192-5p hsa-miR-6501-5p hsa-miR-5590-3p hsa-miR-3689c
